Set: MPT_INCREASED_INTESTINAL_ADENOCARCINOMA_INCIDENCE
Species: Mus musculus
Database: MSigDB 2026.2.Mm, tumour phenotype ontology
Description: higher than normal incidence of a malignant neoplasm of epithelial cells in the intestine
Exact source: MP:0002957

Members (23):
- Ppard (peroxisome proliferator activator receptor delta)
- Il10 (interleukin 10)
- Mlh1 (mutL homolog 1)
- Msh3 (mutS homolog 3)
- Pold1 (polymerase (DNA directed), delta 1, catalytic subunit)
- Lig4 (ligase IV, DNA, ATP-dependent)
- Pole (polymerase (DNA directed), epsilon)
- Htatip2 (HIV-1 Tat interactive protein 2)
- Ssbp2 (single-stranded DNA binding protein 2)
- Bub1b (BUB1B, mitotic checkpoint serine/threonine kinase)
- Msh2 (mutS homolog 2)
- Apc (APC, WNT signaling pathway regulator)
- Dcc (DCC netrin 1 receptor)
- Gnai2 (G protein subunit alpha i2)
- Rassf1 (Ras association (RalGDS/AF-6) domain family member 1)
- Ltbp4 (latent transforming growth factor beta binding protein 4)
- Tnk1 (tyrosine kinase, non-receptor, 1)
- Tgfb1 (transforming growth factor, beta 1)
- Smurf2 (SMAD specific E3 ubiquitin protein ligase 2)
- Muc2 (mucin 2)
- Ctnnb1 (catenin beta 1)
- Rnf20 (ring finger protein 20)
- Smad3 (SMAD family member 3)
